# TBL1XR1 (TBL1X/Y related 1)

Organism: Homo sapiens
Source: TransmiR v3, ChIP-seq

Level 1: binding at a predicted promoter (83):
- hsa-mir-1243
- hsa-mir-6081
- hsa-mir-4518
- hsa-mir-6859-2
- hsa-mir-181a-2
- hsa-mir-7854
- hsa-mir-3927
- hsa-mir-4496
- hsa-mir-3679
- hsa-mir-4690
- hsa-mir-144
- hsa-mir-4537
- hsa-mir-27b
- hsa-mir-5571
- hsa-mir-6504
- hsa-mir-4757
- hsa-mir-4526
- hsa-mir-548s
- hsa-mir-8082
- hsa-mir-3132
- hsa-mir-4645
- hsa-mir-200c
- hsa-mir-3183
- hsa-mir-3675
- hsa-mir-4521
- hsa-mir-5698
- hsa-mir-23b
- hsa-mir-6886
- hsa-mir-4539
- hsa-mir-5190
- hsa-mir-4632
- hsa-mir-661
- hsa-mir-12136
- hsa-mir-5093
- hsa-mir-24-1
- hsa-mir-4457
- hsa-mir-4425
- hsa-mir-4726
- hsa-mir-6859-1
- hsa-mir-101-2
- hsa-mir-11401
- hsa-mir-492
- hsa-mir-4484
- hsa-mir-6814
- hsa-mir-760
- hsa-mir-4668
- hsa-mir-4538
- hsa-mir-4530
- hsa-mir-5684
- hsa-mir-4802
- hsa-let-7d
- hsa-let-7f-1
- hsa-mir-3142
- hsa-mir-4732
- hsa-mir-6859-3
- hsa-let-7a-1
- hsa-mir-3681
- hsa-mir-141
- hsa-mir-4716
- hsa-mir-4761
- hsa-mir-4999
- hsa-mir-151a
- hsa-mir-6077
- hsa-mir-8089
- hsa-mir-451a
- hsa-mir-6775
- hsa-mir-6863
- hsa-mir-7846
- hsa-mir-564
- hsa-mir-595
- hsa-mir-4257
- hsa-mir-6513
- hsa-mir-181b-2
- hsa-mir-6741
- hsa-mir-4507
- hsa-mir-4263
- hsa-mir-3941
- hsa-mir-153-2
- hsa-mir-5087
- hsa-mir-4734
- hsa-mir-8072
- hsa-mir-146a
- hsa-mir-4638

Level 2: binding at a promoter supported by high-throughput data (43):
hsa-mir-1236, hsa-mir-126, hsa-mir-1302-5, hsa-mir-1322, hsa-mir-1914, hsa-mir-194-1, hsa-mir-21, hsa-mir-215, hsa-mir-2278, hsa-mir-3115, hsa-mir-3140, hsa-mir-3146, hsa-mir-3150a, hsa-mir-3177, hsa-mir-3189, hsa-mir-324, hsa-mir-3677, hsa-mir-4448, hsa-mir-4453, hsa-mir-4485, hsa-mir-4506, hsa-mir-4511, hsa-mir-4512, hsa-mir-4646, hsa-mir-4657,
hsa-mir-4720, hsa-mir-4721, hsa-mir-4727, hsa-mir-486-1, hsa-mir-5091, hsa-mir-583, hsa-mir-588, hsa-mir-589, hsa-mir-647, hsa-mir-6766, hsa-mir-6802, hsa-mir-6803, hsa-mir-6804, hsa-mir-6816, hsa-mir-6831, hsa-mir-6878, hsa-mir-7847, hsa-mir-940
